POLR2A NB4 hg19
Homo sapiens, Enrichr library ENCODE TF ChIP-seq 2015

Set type: target genes near binding peaks of a transcription factor in ChIP experiments
Resource: http://genome.ucsc.edu/ENCODE/downloads.html

Genes (2000):
AACS, AAGAB, AAMP, AARS1, AARSD1, AASDHPPT, ABCA3, ABCB10, ABCD3, ABCF2, ABCF3, ABHD3, ABRAXAS1, ABT1, ACAD10, ACAD11, ACAT1, ACBD4, ACBD6, ACBD7, ACLY, ACO1, ACOT7, ACOT9, ACP2,
ACP3, ACRBP, ACSF3, ACTN4, ACTR10, ACTR8, ACYP1, ADAM17, ADAM22, ADIPOR2, ADM, ADPGK, ADSL, ADSS1, AEN, AFF4, AFG3L2, AGAP2, AGFG1, AHCYL1, AHSA1, AIDA, AIMP2, AIP, AK9,
AKAP11, AKAP17A, AKAP9, AKIRIN1, ALAS1, ALDH4A1, ALG12, ALG3, ALKBH4, AMDHD2, ANAPC4, ANKMY2, ANKRD10, ANKRD17, ANKRD26, ANKRD33B, ANKZF1, AP1B1, AP1G1, AP1M1, AP2B1, AP3B1, AP3M1, AP3S1, AP4B1,
AP5M1, AP5S1, APBB1IP, APBB3, APOBEC3B, APOC2, APTX, AQR, ARAP2, ARAP3, AREL1, ARF3, ARF5, ARFGAP1, ARFGEF1, ARFGEF2, ARFIP2, ARHGAP12, ARHGAP18, ARHGEF1, ARHGEF18, ARHGEF39, ARID3A, ARL1, ARL2,
ARL2-SNX15, ARL2BP, ARL4D, ARL6IP1, ARL6IP5, ARMC1, ARMH3, ARPC1A, ARRDC2, ARSK, ASB1, ASB3, ASB6, ASB7, ASCC2, ATAD5, ATF6B, ATF7, ATG10, ATG14, ATG16L2, ATG4C, ATG4D, ATOX1, ATP13A1,
ATP23, ATP2A3, ATP5F1B, ATP5F1D, ATP5IF1, ATP5MF, ATP5MF-PTCD1, ATP5MK, ATP5PD, ATP6AP1, ATP6V0A1, ATP6V0B, ATP6V1E1, ATP6V1F, ATR, ATRIP, AURKA, AXIN1, AZIN2, B2M, B3GALT4, B3GNT2, B9D1, BAG3, BAIAP2,
BAK1, BARD1, BASP1, BAX, BAZ1B, BBLN, BBS1, BBS2, BBS4, BBS5, BBS7, BCAT2, BCKDHB, BCKDK, BCS1L, BECN1, BIRC2, BLM, BLOC1S6, BMS1P4, BOLA3, BORCS8, BORCS8-MEF2B, BPTF, BRCA1,
BRCC3, BRD3, BRMS1, BROX, BTBD7, BTF3, BTF3L4, C11orf21, C16orf95, C1D, C1orf35, C1orf50, C1QBP, C22orf23, C3orf62, C5orf34, C6orf120, C6orf52, C6orf89, C8orf82, C9orf78, CA2, CACNB1, CAGE1, CAMK1D,
CAMKMT, CANT1, CAPN10, CAPN7, CARINH, CARS1, CARS2, CAT, CATSPERE, CBARP, CBLL1, CBX4, CBX6, CC2D1A, CCDC117, CCDC121, CCDC136, CCDC138, CCDC150, CCDC159, CCDC170, CCDC180, CCDC191, CCDC28A, CCDC34,
CCDC51, CCDC6, CCDC69, CCDC7, CCDC71, CCDC8, CCDC86, CCDC88A, CCDC9, CCNB1, CCNI, CCNQ, CCS, CCT3, CCT8, CD33, CD47, CD68, CD81, CD9, CD99P1, CDC25A, CDC37L1, CDC42SE2, CDC50A,
CDC6, CDC7, CDCA5, CDHR2, CDIN1, CDK2, CDK5RAP1, CDKN2AIP, CDR2L, CDV3, CEBPZ, CENPA, CENPB, CENPF, CENPL, CENPW, CEP131, CEP170, CEP20, CEP41, CEP43, CEP55, CEP68, CEP76, CEP85,
CERS5, CES2, CETN3, CFAP20, CFAP43, CFAP68, CFD, CFDP1, CHAF1B, CHCHD1, CHCHD3, CHCHD7, CHD2, CHD4, CHLSN, CHMP2B, CHMP4B, CHST14, CIAO1, CIAO2B, CIAO3, CIAPIN1, CIDEB, CILK1, CIP2A,
CISD1, CISD3, CITED2, CKAP2, CLK4, CLN5, CLSTN3, CLUH, CLYBL, CMTR1, CNKSR3, CNOT1, CNOT11, CNTROB, COA1, COA6, COMMD1, COMMD4, COMMD6, COPG1, COPS6, COPS9, COQ2, COQ5, COQ9,
COTL1, COX6B1, COX7A2L, CPAP, CPEB3, CPLANE2, CPNE2, CPOX, CPSF1, CPSF4, CPTP, CRBN, CRISPLD2, CRK, CRLS1, CRTC1, CRY1, CRYBB2P1, CSGALNACT2, CSNK1G1, CSNK2A1, CTDSP1, CTDSPL2, CTNNA1, CTNNBL1,
CTNS, CTSC, CTU1, CTU2, CUTA, CWC15, CWF19L1, CXCL2, CYB5B, CYB5R1, CYB5R3, CYBC1, DAP, DARS2, DCAF15, DCAF7, DCK, DCP1A, DCP2, DCPH1, DCTN3, DCTN5, DCTPP1, DCUN1D1, DDB2,
DDX18, DDX19B, DDX20, DDX23, DDX39A, DDX46, DDX47, DDX5, DDX51, DDX59, DELE1, DENND1A, DENND3, DENR, DERL1, DFFA, DGAT1, DGCR6, DGCR6L, DGKE, DHDDS, DHODH, DHRS1, DHRS11, DHX34,
DHX36, DHX37, DHX40, DIAPH3, DICER1-AS1, DIDO1, DIPK1B, DIXDC1, DLL4, DMAP1, DMWD, DNAAF9, DNAJA3, DNAJB9, DNAJC10, DNAJC13, DNAJC14, DNAJC17, DNAJC25, DNAJC25-GNG10, DNAJC27, DNAJC28, DNAJC30, DNAJC8, DNAJC9-AS1,
DNAL1, DNAL4, DNASE2, DNMBP, DNPH1, DNTTIP2, DOCK4, DONSON, DPP7, DPY19L2, DPYD, DRAP1, DRG2, DROSHA, DSCC1, DSN1, DTYMK, DUS1L, DUSP11, DUSP14, DUSP3, DVL2, DYM, DYNC2I1, DYNC2I2,
DYNLL2, DYNLT3, E2F2, E2F4, EAF2, EAPP, ECSIT, EDC4, EDRF1, EEA1, EEF1E1, EEF1E1-BLOC1S5, EFCAB11, EFCAB14, EFHC1, EFHD2, EFNA4, EFR3A, EHHADH, EIF1B, EIF2AK1, EIF2AK2, EIF2AK3, EIF2B1, EIF2D,
EIF3A, EIF5A2, EIPR1, ELP1, ELP3, EMC4, EME2, EMID1, ENOSF1, EPB41L2, EPC2, EPG5, EPHX1, EPM2AIP1, EPN1, EPS15L1, ERCC2, ERCC3, ERCC4, ERCC6L, ERGIC1, ERI3, ERICH6, ERP44, ESPL1,
ETFA, ETHE1, EXO5, EXOC1, EXOSC7, EXTL3, EYA3, FADS2, FAF1, FAHD2A, FAM120AOS, FAM149B1, FAM168B, FAM174A, FAM219A, FAM220A, FAM222B, FAM24B, FAM24B-CUZD1, FAM86C1P, FAM86C2P, FAM86EP, FAM89A, FANCD2, FANCM,
FASTK, FASTKD3, FBL, FBXL8, FBXL9P, FBXO21, FBXO24, FBXO3, FDFT1, FDPS, FDX1, FECH, FGFR3, FHIT, FHL3, FIBP, FICD, FIG4, FKTN, FLJ33065, FLJ36777, FLYWCH1, FMC1, FMNL3, FNTA,
FOSB, FOXK1, FPGS, FPGT, FPGT-TNNI3K, FRG1BP, FRMD8, FRS2, FSAF1, FTH1, FUNDC1, FUT7, FYRD1, FZD3, G2E3, GAA, GABARAPL2, GADD45B, GALNT6, GAN, GAPDH, GARRE1, GBA2, GBGT1, GCAT,
GCC1, GCC2, GCSH, GEMIN2, GET1, GET4, GFM2, GFUS, GGCX, GIGYF2, GINS1, GLE1, GLG1, GLOD4, GLTP, GMCL1, GMFB, GMPPB, GMPR2, GNB2, GNB4, GNL3, GNPAT, GNPDA1, GNPDA2,
GNPTAB, GNPTG, GNRHR2, GOLGA8A, GOLGB1, GOLPH3, GOLT1B, GON4L, GON7, GOPC, GOSR1, GPALPP1, GPATCH11, GPBP1, GPC2, GPHRB, GPS1, GPS2, GPSM2, GRPEL2, GSN, GSS, GSTM4, GTF2F2, GTF2H2C,
GTF2H2C_2, GTF2H3, GTF2I, GTF3C5, GTPBP1, GTSE1, GUCD1, GUK1, H2AZ2, H2BC10, H2BC7, H2BC8, H3-3A, H3C13, H3P6, H4C1, HABP4, HARS1, HARS2, HAUS2, HAUS5, HAUS8, HBEGF, HCFC2, HDAC1,
HDAC3, HDLBP, HEATR5A, HELQ, HELZ2, HES6, HEXA-AS1, HIF1AN, HIGD1A, HILPDA, HMGB2, HMGB3, HMGCL, HMGCS1, HMGN2, HMX2, HNRNPA0, HNRNPA1L2, HNRNPH1, HNRNPH3, HOXA4, HS3ST3B1, HSBP1, HSD17B11, HSDL2,
HSP90AB1, HTATSF1, HYCC1, IBA57, ICAM1, ICAM3, ICAM4, ICMT, IDH3A, IDS, IDUA, IER5L, IFFO1, IFIH1, IFIT1, IFITM1, IFNAR1, IFT122, IFT22, IFT81, IFT88, IGFBP4, IKBIP, IL2RG, IL4R,
IMMP1L, IMP3, ING4, INPP5K, INTS1, INTS11, INTS12, INTS13, INTS3, INTS5, INTS7, IPO13, IPPK, IRAG1-AS1, IRAG2, IRF1, ISG15, ISOC2, ITGB3BP, ITSN2, JMJD7, JMJD7-PLA2G4B, JPX, JRK, KANSL2,
KAT2A, KBTBD6, KBTBD7, KCNE3, KCTD11, KCTD13, KCTD5, KDELR2, KDM1B, KDM5A, KDM5C, KIAA0753, KIAA1191, KIAA1586, KIAA1958, KIF11, KIF20A, KIF3A, KIF3C, KIF4A, KIF9, KLC1, KLC4, KLF16, KLF3,
KLF6, KLHDC4, KLHL12, KLHL18, KLHL2, KLHL21, KLHL22, KLHL26, KLHL5, KPNA4, KPNA5, KPTN, KRABD4, KRCC1, KXD1, KYAT1, KYAT3, L3MBTL2, LACC1, LAMC1, LAMTOR3, LAMTOR4, LAP3, LARS1, LCLAT1,
LDAF1, LEO1, LETM1, LIAS, LIMK2, LIN7B, LINC-PINT, LINC00173, LINC00240, LINC01547, LINC02693, LIPA, LLPH, LMNB2, LNPEP, LOC100128292, LOC100130691, LOC100131067, LOC100131564, LOC100133091, LOC100133991, LOC100287314, LOC100288432, LOC100289361, LOC100289495,
LOC100499484, LOC100505681, LOC100505687, LOC100505826, LOC100506233, LOC100506776, LOC100506804, LOC100506963, LOC100507053, LOC100507086, LOC100507240, LOC100507501, LOC100507589, LOC150197, LOC150776, LOC220729, LOC253039, LOC257358, LOC257396, LOC284385, LOC284648, LOC285547, LOC340544, LOC387647, LOC399815,
LOC400604, LOC400752, LOC401588, LOC439949, LOC440288, LOC595101, LOC644656, LOC645212, LOC646762, LOC646851, LOC647979, LOC728558, LOC728739, LOC728752, LOC729234, LOC731275, LOC80054, LPCAT4, LRBA, LRP10, LRP5, LRRC40, LRRC57, LRRC58, LRRC8A,
LRRFIP2, LRRIQ3, LRWD1, LSM10, LTA4H, LTK, LYPLA2, LYRM4, MAD2L1, MAD2L1BP, MAFB, MAFG-AS1, MAFK, MAGOHB, MAGT1, MALT1, MAN2B1, MAN2B2, MANEA, MAP1S, MAP2K4, MAP2K7, MAP3K13, MAP4K5, MAP6D1,
MAPKAP1, MAPKAPK3, MAPT, MARCHF2, MARCHF3, MARCHF5, MARCHF8, MARF1, MARK3, MAT2B, MATCAP2, MAVS, MCAT, MCM10, MCM3, MCM3AP-AS1, MCM5, MCMBP, MCOLN1, MCPH1, MCRS1, MCU, MDH2, MDM4, MECR,
MED1, MED10, MED12, MED15, MED18, MED23, MED4, METTL14, METTL16, METTL18, METTL25, METTL27, METTL2A, METTL2B, METTL5, METTL9, MFAP1, MFN1, MFN2, MFSD2A, MIEF1, MINDY3, MINK1, MIOS, MIR155HG,
MIR27A, MIR2861, MIR3180-5, MIR320A, MIR3665, MIR3928, MIR3960, MIR4519, MIR4647, MIR4706, MIR4707, MIR639, MKI67, MKNK1, MLH1, MMS19, MMS22L, MOB1B, MOB3A, MOCS2, MOGS, MOSPD1, MPI, MRE11, MRFAP1L1,
MRI1, MRM1, MRM3, MRPL10, MRPL11, MRPL20, MRPL22, MRPL24, MRPL28, MRPL33, MRPL35, MRPL37, MRPL39, MRPL45, MRPL45P2, MRPL46, MRPL47, MRPL50, MRPL55, MRPL9, MRPS10, MRPS11, MRPS12, MRPS18A, MRPS21,
MRPS27, MRPS31, MRPS9, MRTFB, MSL2, MT1X, MTARC2, MTCH2, MTG2, MTHFD2L, MTHFR, MTHFSD, MTIF3, MTMR10, MTMR14, MTMR2, MTO1, MTRF1, MYBL2, MYCBP, MYL5, MZT2B, N4BP2, NAA50, NACC1,
NAGA, NAP1L4, NAPB, NARS2, NBPF3, NCAPG, NCK1, NCKIPSD, NCOA3, NDFIP1, NDOR1, NDUFA11, NDUFA5, NDUFA7, NDUFA9, NDUFAF1, NDUFAF5, NDUFAF6, NDUFAF7, NDUFB10, NDUFB6, NDUFB9, NDUFS8, NDUFV1, NECAP1,
NECAP2, NEK2, NELFA, NELFB, NEMF, NEMP1, NENF, NEU3, NFATC2IP, NFE2L3, NFKB2, NFRKB, NHLRC2, NHLRC4, NHP2, NICOL1, NIF3L1, NIFK, NIPSNAP3A, NISCH, NIT1, NKD1, NMD3, NOCT, NOD1,
NOL6, NOL9, NOP10, NOP2, NOSIP, NOTCH2NLA, NPEPPS, NPHP1, NPLOC4, NPRL2, NR6A1, NRM, NSA2, NSDHL, NSMCE1, NSUN5, NSUN6, NT5C3A, NTAN1, NTHL1, NTNG2, NUDCD1, NUDCD3, NUDT5, NUFIP1,
NUMA1, NUMB, NUP107, NUP133, NUP188, NUP214, NUP43, NUP85, NUP98, NUSAP1, NXF1, NXPE3, NXT1, OAZ1, OGFR, OGG1, OPA1, ORC3, OSBPL11, OSBPL3, OSBPL6, OSCAR, OST4, OSTC, OSTF1,
OTUD3, OTUD7B, PAAF1, PABIR3, PACRGL, PAFAH2, PAIP2B, PAK4, PALB2, PAM16, PAPSS1, PAQR3, PAQR8, PARK7, PARS2, PAX3, PAXBP1, PBRM1, PCED1A, PCGF3, PCIF1, PCM1, PCMTD1, PCNP, PCNT,
PCSK4, PCYOX1, PDCD2L, PDCD5, PDIA4, PDK1, PDK3, PDLIM5, PDZD11, PDZD8, PEPD, PER1, PEX11B, PEX12, PEX13, PEX14, PEX19, PFAS, PFDN2, PFDN5, PFKFB3, PFKL, PGAP2, PGAP3, PGBD1,
PGPEP1, PHF14, PHF2, PHF21A, PHKG2, PHRF1, PI4KA, PIGA, PIGC, PIGG, PIGL, PIGQ, PIGT, PIGX, PIH1D1, PILRB, PIM3, PIN1, PIP4K2A, PIP4K2C, PITPNA, PITPNM1, PKD2, PLA2G12A, PLAA,
PLAC8, PLAGL2, PLAU, PLBD2, PLCB2, PLCB3, PLD2, PLEKHA8, PLEKHF1, PLEKHM1P1, PLEKHM2, PLEKHM3, PLEKHO1, PLOD1, PLRG1, PLXND1, PMAIP1, PMEL, PMM1, PMM2, PMVK, PNPO, PNPT1, POC1A, POLA2,
POLD4, POLDIP2, POLDIP3, POLL, POLQ, POLR1C, POLR1E, POLR1F, POLR1H, POLR2E, POLR2F, POLR2J, POLR3D, POLR3F, POLR3GL, POM121, POM121C, POMT1, POP5, POR, PPID, PPIE, PPM1H, PPP1CA, PPP1R12B,
PPP1R13L, PPP1R7, PPP1R8, PPP2CB, PPP2R1B, PPP2R3B, PPP2R5A, PPP2R5E, PPP4R1, PPP5C, PPP6C, PPP6R2, PRDM10-DT, PRDX2, PREB, PRELID1, PRELID3A, PRF1, PRKAA1, PRKAB1, PRKAG2, PRKCD, PRKX, PRMT5, PRMT7,
PRORSD1P, PROSER3, PRPF18, PRPF3, PRPF39, PRPSAP2, PSD3, PSD4, PSEN2, PSKH1, PSMA2, PSMA5, PSMA6, PSMA7, PSMB4, PSMB6, PSMC1, PSMD12, PSMD4, PSMD6, PSMD9, PSME3IP1, PSME4, PTBP1, PTDSS2,
PTER, PTK7, PTPDC1, PTPN1, PTPN23, PTPRCAP, PTPRS, PTRHD1, PTTG1, PUF60, PXK, PYCR3, QARS, QRICH1, QRSL1, R3HDM4, RAB11B, RAB11FIP1, RAB12, RAB1A, RAB20, RAB24, RAB28, RAB2B, RAB4A,
RAB4B, RAB4B-EGLN2, RAB5A, RAB5B, RAB5C, RAB8A, RABEP1, RABEPK, RABGAP1, RABL2A, RACGAP1, RAD18, RAD51AP1, RAD51C, RAD54B, RALBP1, RALY, RAMAC, RANBP6, RANGAP1, RAP1A, RASA1, RB1, RBAK, RBAK-RBAKDN,
RBBP9, RBCK1, RBIS, RBL1, RBM19, RBM25, RBM27, RBM28, RBM34, RBM4, RBMXL1, RCHY1, RCN2, RDM1, RECK, REEP6, RELCH, RETN, RFK, RFTN1, RFX2, RGL2, RGS14, RGS16, RGS9BP,
RHBDD2, RHEBL1, RHOA, RHOT2, RHPN2, RIC1, RICTOR, RIDA, RIMOC1, RINL, RINT1, RIT1, RLF, RLIG1, RMI2, RND1, RNF126, RNF139, RNF141, RNF149, RNF166, RNF167, RNF170, RNF185, RNF213,
RNF216, RNF24, RNF25, RNF26, RNF41, RNF6, RNFT1, RNU11, ROCK2, RPA2, RPAIN, RPAP1, RPAP2, RPF2, RPGR, RPL22, RPL3, RPL39, RPL7A, RPLP0, RPLP1, RPP40, RPPH1, RPRD1B, RPS16,
RPS26, RPS27, RPS27L, RPS6KA4, RPS6KA5, RRAGA, RRM2B, RRN3, RRP15, RRP1B, RRP36, RRP7BP, RSRC2, RTF2, RTN4IP1, RUNDC1, RUSC1-AS1, RWDD3, RYK, S100P, S1PR2, S1PR4, SACK1G, SAE1, SAFB2,
SAMHD1, SAMSN1, SAR1A, SAR1B, SART1, SASH3, SAXO6, SBNO2, SC5D, SCAF1, SCAI, SCAMP2, SCAMP3, SCAND2P, SCAP, SCARB2, SCYL3, SDAD1, SDF4, SDHAP2, SEC16A, SEC23A, SELENOI, SELENOK, SELENON,
SELENOO, SELENOW, SEMA3G, SEMA7A, SENP7, SEPHS1, SEPTIN7, SERAC1, SERINC3, SESN2, SETD3, SF3B1, SF3B3, SFT2D2, SGO1, SGO2, SGTA, SH3BP1, SH3GL1, SHARPIN, SHKBP1, SHMT1, SIN3B, SIPA1, SKAP2,
SLA2, SLC10A3, SLC12A5, SLC12A9, SLC16A5, SLC20A1, SLC22A5, SLC25A12, SLC25A16, SLC25A17, SLC25A39, SLC25A44, SLC25A53, SLC26A2, SLC26A6, SLC29A2, SLC2A13, SLC30A6, SLC31A1, SLC35B3, SLC35E2B, SLC35F6, SLC35G1, SLC39A1, SLC39A14,
SLC44A1, SLC49A4, SLC66A1, SLC66A2, SLC7A2, SLC7A5, SLC7A6OS, SLC9A6, SLC9B1, SLCO5A1, SLIRP, SLU7, SMAD2, SMAP2, SMARCD1, SMARCD3, SMCHD1, SMCO4, SMDT1, SMG5, SMG6, SMG7-AS1, SMIM29, SMIM8, SMNDC1,
SMU1, SMUG1, SMURF2, SMYD4, SMYD5, SNAPC1, SNHG32, SNHG7, SNORA56, SNORD55, SNRNP27, SNRNP48, SNRPA1, SNTB2, SNU13, SNW1, SNX14, SNX19, SNX20, SNX29, SNX3, SOBP, SOD2, SP100, SP110,
SP140L, SPATA24, SPATA7, SPCS1, SPG21, SPIDR, SPNS2, SPOUT1, SPRING1, SPRTN, SPSB1, SPTAN1, SPTLC1, SPTSSA, SRF, SRGN, SRP14, SRPRA, SRSF11, SRSF3, SRXN1, SS18, SSBP4, SSH1, SSR2,
SSU72, STAG1, STAG3L2, STAG3L3, STAG3L4, STAM, STARD3NL, STAT2, STAU1, STEAP3, STEEP1, STK11IP, STK16, STK36, STK4, STOML1, STOX1, STRIP2, STX11, STX12, STX5, STXBP1, SUCLA2, SUCLG2, SUCNR1,
SUGT1, SUMF2, SUMO1P1, SUPT5H, SUSD3, SUZ12, SWAP70, SWI5, SYNGR2, SYNJ1, SYNRG, SZT2, TAB3, TACO1, TADA2B, TAF11, TAF1A, TAF1B, TAF9B, TAPBPL, TAPT1-AS1, TARBP2, TARDBP, TASP1, TAX1BP3,
TBC1D13, TBC1D15, TBC1D20, TBC1D22A, TBC1D7, TBC1D8, TBCCD1, TBCD, TBCE, TBK1, TCAF1, TCAIM, TCFL5, TCIRG1, TDP2, TECR, TENT2, TERF1, TERF2, TEX2, TEX261, TFB1M, TFIP11, TGFA, THAP2,
THAP3, THAP5, THAP6, THAP9, THEM6, THEMIS2, THOC5, THPO, THSD1P1, THYN1, TIAL1, TIFA, TIGAR, TIGD3, TIGD5, TIMM10B, TIMM17A, TIMM29, TIMMDC1, TIPARP, TJAP1, TK1, TLR5, TMA16, TMED4,
TMEM106B, TMEM115, TMEM117, TMEM120A, TMEM120B, TMEM131, TMEM134, TMEM143, TMEM147, TMEM14A, TMEM161A, TMEM165, TMEM177, TMEM198B, TMEM203, TMEM214, TMEM35B, TMEM41B, TMEM70, TMEM94, TMSB10, TMUB2, TMX3, TNFRSF14, TNFRSF21,
TNFSF9, TNRC6A, TNRC6B, TOB2P1, TOMM22, TOMM70, TOP1MT, TOP2A, TOP3A, TOR1A, TOR1B, TOR3A, TP53BP2, TPCN2, TPP2, TPR, TPRKB, TRADD, TRAF2, TRAF3IP2-AS1, TRAF6, TRAPPC13, TRAPPC2L, TRAPPC6A, TRIM11,
TRIM33, TRIM37, TRIM45, TRIM56, TRIM62, TRIP4, TRIR, TRIT1, TRMT10B, TRMT10C, TRMT61A, TRNAU1AP, TRPM7, TSC22D2, TSN, TSPAN17, TSPYL4, TSR2, TSR3, TTBK2, TTC1, TTC27, TTC32, TTC4, TTC8,
TTF1, TTLL1, TTPAL, TUBB2A, TUBB6, TUBGCP4, TVP23C, TVP23C-CDRT4, TXN, TXNDC11, TXNDC16, TXNDC17, TXNIP, TXNL1, TYW1B, UBA1, UBA52, UBA6-DT, UBAC1, UBALD2, UBAP1, UBE2D4, UBE2S, UBE2T, UBE2V1,
UBE4A, UBE4B, UBFD1, UBL5, UBQLN2, UBR3, UBXN7, UCK1, UEVLD, UFM1, ULK4, UNC119, UNC45A, UNC93B1, UQCC6, UQCRB, UQCRC1, URGCP-MRPS24, URM1, USP16, USP21, USP25, USP3, USP39, USP45,
USP51, USPL1, UTP20, UTP25, VAC14, VAMP2, VAV1, VAX2, VCF1, VCF2, VDAC1, VMP1, VPS11, VPS13D, VPS18, VPS25, VPS26B, VPS33A, VPS33B, VPS37B, VPS41, VPS53, VPS8, VSIR, VTA1,
VTI1A, VTI1B, WAS, WASF1, WASHC2A, WASHC2C, WBP11, WDCP, WDFY1, WDPCP, WDR18, WDR19, WDR24, WDR31, WDR33, WDR44, WDR47, WDR55, WDR75, WDR76, WDR83, WDR91, WDSUB1, WIPF1, WIPI2,
WWP2, XPC, XPO7, XRCC2, XRCC4, XRCC6, XRRA1, XTBD1, YBEY, YIF1A, YIPF1, YIPF3, YIPF5, YJU2, YKT6, YPEL1, YTHDC2, YWHAB, YWHAH, ZBED8, ZBED8L, ZBTB11, ZBTB17, ZBTB3, ZBTB39,
ZC3H10, ZC3H7B, ZC3HC1, ZCCHC4, ZCCHC7, ZCCHC9, ZDHHC16, ZDHHC18, ZDHHC3, ZDHHC6, ZDHHC7, ZEB1, ZER1, ZFP14, ZFP41, ZFPL1, ZFYVE21, ZFYVE28, ZFYVE9, ZHX2, ZKSCAN4, ZMIZ1, ZMYM1, ZMYM4, ZNF107,
ZNF160, ZNF174, ZNF18, ZNF180, ZNF182, ZNF20, ZNF211, ZNF212, ZNF22-AS1, ZNF224, ZNF225, ZNF234, ZNF251, ZNF253, ZNF266, ZNF271P, ZNF273, ZNF322, ZNF324, ZNF329, ZNF335, ZNF337, ZNF350, ZNF354A, ZNF354B,
ZNF37A, ZNF37BP, ZNF408, ZNF41, ZNF417, ZNF431, ZNF436-AS1, ZNF44, ZNF441, ZNF443, ZNF445, ZNF45, ZNF451, ZNF484, ZNF490, ZNF491, ZNF492, ZNF512B, ZNF516, ZNF519, ZNF525, ZNF543, ZNF546, ZNF548, ZNF551,
ZNF554, ZNF557, ZNF564, ZNF571, ZNF585A, ZNF586, ZNF593, ZNF594, ZNF600, ZNF611, ZNF614, ZNF621, ZNF684, ZNF691, ZNF695, ZNF70, ZNF700, ZNF724, ZNF726, ZNF737, ZNF740, ZNF749, ZNF773, ZNF781, ZNF783,
ZNF799, ZNF8, ZNF805, ZNF816, ZNF816-ZNF321P, ZNF826P, ZNF83, ZNF841, ZNF843, ZNF845, ZNF90, ZNF91, ZNF92, ZNF93, ZNHIT3, ZNHIT6, ZNRF1, ZSCAN12, ZSCAN2, ZSCAN21, ZSCAN23, ZSCAN9, ZSWIM3, ZW10, ZYG11B
